mRNA binding
Candida albicans SC5314, Gene Ontology annotations

Binding to messenger RNA (mRNA), an intermediate molecule between DNA and protein. mRNA includes UTR and coding sequences, but does not contain introns.

Identifier: GO:0003729
Parent terms: is a RNA binding
Child terms with annotated genes: mRNA 3'-UTR binding (9); triplet codon-amino acid adaptor activity (156); sequence-specific mRNA binding (1)
Aspect: molecular function
Evidence codes: IBA biological aspect of ancestor; IDA direct assay; IEA electronic annotation; ISO sequence orthology

Genes annotated directly (4):
- CAALFM_C700250CA (uncharacterized protein): enables, IEA
- NOP1 (rRNA methyltransferase): enables, IEA
- SHE3 (She3p): enables, IDA PMID:19779551
- SNP1: enables, ISO PMID:17956975; IBA

Genes annotated directly: enables, IEA; IBA (4):
- CAALFM_C102850WA (uncharacterized protein)
- CAALFM_C205910WA (uncharacterized protein)
- CAALFM_C503100CA (uncharacterized protein)
- CAALFM_C602690CA (uncharacterized protein)

Genes annotated directly: enables, IBA (74):
CAALFM_C205160CA, EDC3, DBP5, FAL1, PSP1, CAALFM_C112750CA, CAALFM_C102430CA, SUI3, CAALFM_C502810WA, CAALFM_C111900CA, TIF4631, CAALFM_C207190CA, RPL24A, GCR3, CAALFM_C106600WA, RPS5, CAALFM_C110190WA, PIN4, CAALFM_C111300CA, CAALFM_C302020WA, SPT5, MSL5, CAALFM_C601920CA, DHH1, ZSF1,
CAALFM_C104970WA, BFR1, CAALFM_C403460CA, NPL3, RPS26A, CAALFM_C305990CA, EXM2, CAALFM_C700880CA, CAALFM_C305290CA, DBP2, CAALFM_CR08900CA, SBP1, SUB2, CAALFM_C500030WA, CAALFM_C100160CA, LHP1, CAALFM_C105220CA, CAALFM_C304590WA, CAALFM_C501300CA, CAALFM_CR08080WA, CAALFM_C105420WA, CAALFM_C604290WA, RPL16A, CAALFM_C202150CA, CAALFM_C204870CA,
KAR4, DBP3, CAALFM_C206320WA, CAALFM_CR08930CA, CAALFM_C300730WA, GIS2, CAALFM_C111050WA, MPT5, RPL35, WHI3, CAALFM_C403150WA, CAALFM_C101580WA, ARP8, CAALFM_C111860WA, CAALFM_C305150WA, NRP1, DED1, GBP2, PBP2, CAALFM_C302040CA, CAALFM_C101850CA, CAALFM_C505250CA, CAALFM_C113010WA, CAALFM_C300130CA

Further genes annotated to more specific terms (166):
tP(UGG)3 tL(CAA)4 tL(UAA)5 tK(CUU)1 tS(GCU)2 tK(UUU)2 tY(GUA)3 tL(CAA)3 tR(CCU)1 tA(AGC)7 tT(AGU)3 tP(UGG)6mt tK(UUU)4 CAALFM_C106540CA tA(UGC)2 tF(GAA)1 tV(UAC)2mt tN(GUU)3 tD(GUC)8mt tE(UUC)3 tR(ACG)3mt tG(UCC)1 tD(GUC)2 tW(CCA)1 tF(GAA)3
tL(AAG)1 tI(GAU)1mt tG(GCC)2 tL(CAA)5 tL(UAA)3 tK(UUU)5 tI(UAU)1 tP(UGG)1 RRP42 tE(UUC)8mt tR(ACG)2 tY(GUA)6mt tD(GUC)5 tS(AGA)4 tS(UGA)3 tH(GUG)5mt tA(AGC)4 ERF1 tL(CAA)2 tE(UUC)2 tM(CAU)1 tP(AGG)1 tT(AGU)4 tH(GUG)3 CAALFM_C603380WA
tL(UAA)6mt tL(UAA)7mt tQ(UUG)3 CAALFM_C209160WA tI(AAU)1 PRP24 tC(GCA)2 tR(UCU)4 tS(GCU)1 tY(GUA)5mt tG(CCC)1 tE(UUC)5 tL(UAA)4 tM(CAU)5mt tF(GAA)2 tQ(CUG)1 tY(GUA)1 tV(AAC)3 tF(GAA)6mt tL(UAA)2 tE(UUC)9mt tP(UGG)4 tA(UGC)1 tK(UUU)3 tS(GCU)3mt
tT(UGU)2 tR(ACG)1 tT(UGU)1 tN(GUU)2 tW(UCA)1mt tR(UCU)6mt tL(UAG)1mt tV(AAC)6 tG(GCC)4 tI(AAU)4 tG(GCC)3 tT(UGU)4mt tP(UGG)2 PUF3 tM(CAU)2 tC(GCA)3mt tK(UUU)1 tL(UAA)1 tM(CAU)4 CAALFM_C103370WA tK(UUU)6mt tN(GUU)4 tY(GUA)4 tQ(UUG)6mt tS(AGA)1
tR(UCU)2 tQ(UUG)1 tE(UUC)6 tY(GUA)2 tD(GUC)3 tS(AGA)2 tL(CAA)1 tE(CUC)1 tK(CUU)2 tM(CAU)3 tD(GUC)7 tS(AGA)3 tV(AAC)1 tI(AAU)3 tD(GUC)6 tT(UGU)3mt tF(GAA)5 tR(UCU)3 tE(UUC)7 tI(AAU)2 tS(UGA)2 tT(CGU)1 tA(AGC)5 tE(UUC)4 tC(GCA)1
tG(UCC)3mt tT(AGU)1 tI(AAU)5 tP(UGG)5 tT(AGU)6 tS(CGA)1 tN(GUU)1 tR(UCU)5 ZTA1 tA(AGC)1 tH(GUG)1 tG(UCC)2 tS(UGA)4mt tQ(UUG)4 tL(CAA)6 tN(GUU)5mt tS(UGA)1 tH(GUG)4mt tG(GCC)5 tV(AAC)4 tQ(UUG)5 tR(CCG)1 tG(GCC)1 tE(UUC)1 tS(CAG)1
tM(CAU)6mt tA(UGC)3mt tK(UUU)7mt CAALFM_C403290WA tV(CAC)1 tA(AGC)2 tL(AAG)2 tA(AGC)3 tG(GCC)6 tV(UAC)1 tV(AAC)5 tR(UCU)1 tF(GAA)4 tV(AAC)2 tW(CCA)2 tD(GUC)4
